HP_APLASIA_HYPOPLASIA_OF_THE_DISTAL_PHALANX_OF_THE_HALLUX
Homo sapiens, MSigDB 2026.2.Hs, Human Phenotype Ontology

Aplasia/Hypoplasia of the distal phalanx of the hallux

Exact source: HP:0010076

Members (6):
- PTHLH (parathyroid hormone like hormone)
- HOXA13 (homeobox A13)
- MAP3K20 (mitogen-activated protein kinase kinase kinase 20)
- HOXD13 (homeobox D13)
- VAC14 (VAC14 component of PIKFYVE complex)
- FIG4 (FIG4 phosphoinositide 5-phosphatase)
